HRK (Homo sapiens): relations recorded in MSigDB transcription factor motif sets

HRK has its expression controlled by CDC5L; CRX; EGR1; EGR2; EGR3; EGR4; HNF1A; HOXA9; LHX3; MAZ; MEF2A; MEIS1; PAX6; PDX1; PITX2; PRRX2; TAL1; TCF3; TCF4; VDR; VSX1.